meiotic DNA repair synthesis
Rattus norvegicus, Gene Ontology annotations

During meiosis, the synthesis of DNA proceeding from the broken 3' single-strand DNA end that uses the homologous intact duplex as the template.

Identifier: GO:0000711
Parent terms: is a DNA synthesis involved in DNA repair; is a meiosis I cell cycle process
Aspect: biological process
Evidence codes: IBA biological aspect of ancestor; IEA electronic annotation; ISO sequence orthology

Genes annotated directly (4):
- Spata22 (spermatogenesis associated 22): acts upstream of or within, ISO | involved in, IEA
- Sycp1 (synaptonemal complex protein 1): acts upstream of or within, ISO | involved in, IBA
- Sycp3 (synaptonemal complex protein 3): acts upstream of or within, ISO
- Tex12 (testis expressed 12): acts upstream of or within, ISO
